reflex
Homo sapiens, Harmonizome dataset GeneRIF Biological Term Annotations

An automatic response to a stimulus beginning with a nerve impulse from a receptor and ending with the action of an effector such as a gland or a muscle. Signaling never reaches a level of consciousness. (Gene Ontology, GO_0060004)

Set type: biological term
Association: gene-biological term associations from literature-supported statements describing functions of genes
Measurement: association by literature curation

Genes (23):
ERBB2, TACR1, EGFR, NOS3, TRPA1, MAPT, NOS1, OPN4, PTEN, ADORA2A, ARG2, NPPB, SLC6A3, OTC, CYGB, CYP4V2, KRAS, VIP, BDKRB2, NGB, TRPV1, ACE, TRPV4
